# positive regulation of translational termination

Organism: Bos taurus
Source: Gene Ontology annotations
Aspect: biological process
Evidence codes: IBA biological aspect of ancestor; IEA electronic annotation

Any process that activates or increases the frequency, rate or extent of translational termination.

Genes annotated directly (1):
- JMJD4 (jumonji domain containing 4): involved in, IBA; IEA

Identifier: GO:0045905
Synonyms: up regulation of translational termination; up-regulation of translational termination; upregulation of translational termination
Parent terms: is a regulation of translational termination; is a positive regulation of protein-containing complex disassembly; is a positive regulation of translation
Regulates: positively regulates translational termination
